Organism: Homo sapiens
Source: miEAA, miRPathDB Reactome mature

microRNAs (6):
hsa-miR-6816-3p hsa-miR-1287-5p hsa-miR-8080 hsa-miR-584-5p hsa-miR-212-3p hsa-miR-493-3p

microRNA set: Inwardly rectifying K+ channels
